Organism: Homo sapiens
Source: Harmonizome dataset GeneRIF Biological Term Annotations
Set type: biological term
Association: gene-biological term associations from literature-supported statements describing functions of genes
Measurement: association by literature curation

Genes (18):
- ITGB1 (integrin subunit beta 1)
- BSG (basigin (Ok blood group))
- VEGFA (vascular endothelial growth factor A)
- MFRP (membrane frizzled-related protein)
- DDR1 (discoidin domain receptor tyrosine kinase 1)
- CTNNB1 (catenin beta 1)
- MMP9 (matrix metallopeptidase 9)
- ST14 (ST14 transmembrane serine protease matriptase)
- PTGS2 (prostaglandin-endoperoxide synthase 2)
- MMP2 (matrix metallopeptidase 2)
- CDH1 (cadherin 1)
- HPX (hemopexin)
- MMP14 (matrix metallopeptidase 14)
- MMP16 (matrix metallopeptidase 16)
- ITGB3 (integrin subunit beta 3)
- ITGAV (integrin subunit alpha V)
- APBA3 (amyloid beta precursor protein binding family A member 3)
- CD44 (CD44 molecule (IN blood group))

Set: membranetype
